SRY (sex determining region Y)
Homo sapiens, ChEA3 tissue library, prostate

Content: genes co-expressed with the factor in samples of this tissue

Co-expressed genes (300):
ERVV-2, SPANXB1, KLK1, RNASEH2CP1, FXYD4, CRIP1, ERVV-1, CGB5, CTD-2139B15.1, REG4, ACER2, PSCA, ANKRD36P1, FGF19, KRT28, PRYP1, TMPRSS11E, KRT80, SPANXA1, SPANXA2, BX842568.4, MUC5AC, CTSE, TFF1, CDSN,
SLC39A2, RP5-874C20.6, XG, PAPSS2, CTC-575D19.1, HS6ST3, C1QTNF6, VN1R82P, CTC-429C10.7, RAD17P1, DYNLL1P1, ATP12A, POF1B, SPTSSB, DEFB132, KCNA10, FAM47E-STBD1, ATP5MGP5, LIX1, BASP1, SLC9A1, AC013410.2, RP11-1113L8.6, ACAA2, AGR3,
MAPK4, TWIST1, LHFPL2, NPM1P36, GAL3ST2, TMEM238L, AC007906.1, RP5-874C20.7, TGFB2, SOSTDC1, SDC2, RPL26P34, RP13-128O4.3, TMEM131L, TRIM24, CTD-2015B23.2, DSC1, KRT223P, CALCA, SLC29A3, CGB8, GPR101, TPTE2P4, KRT74, PIRT,
HCN4, RP11-447H19.2, MTRNR2L2, RP11-70K10.2, MT4, WNT11, APC, RP11-775A1.2, CLIC3, AL034550.1, PSG8, GSTA3, KLHL4, CASKP1, SLC25A15P1, KRT222, BLNK, SEC24D, AC007016.3, B3GNT9, ZSCAN31, CTD-3057O21.1, EDNRB, TNFAIP1, DOK4,
S100A10, ANKRD37, GPS2P2, TTC9, AC098592.7, KIF3C, UPK2, SH3BGRL3, CCKAR, RAB25, PRYP2, SBSPON, LINGO1, PGCKA1, CDY5P, CDY9P, EHBP1, MIOS, COPB2, KDELR3, XRCC6P1, LYPD6B, FRMD3, PSG4, ST3GAL5,
NMD3, TMCC1, CRABP2, RHOA, MTRNR2L11, MAP6D1, IGFBP3, UCP2, RP11-717K11.2, AGR2, F8A3, ARHGEF3, XK, SLC44A2, RP11-9M16.3, ATOH8, OR5AU1, CLASP1, ST13P12, CTAGE4, OST4, HSD11B2, ERG28, CDH7, L1CAM,
MRGPRE, UGT2B26P, NMB, MAGED1, ARL14EPL, RAB1A, RP11-351I21.6, ENPP3, NBPF7P, STBD1, DLX3, GSTM2P1, LASP1, KRT71, AC079448.1, UBE2A, C1GALT1, RP11-603J24.9, F7, EZR, CTB-161J7.1, PLXNA2, RP11-346C16.6, PLA2G2A, HYAL3,
RP11-420K14.3, SLC48A1, ID2, OTX1, DNAJC15, MINPP1, EHD4, CTB-179I1.1, CTB-161J7.2, MT1F, GPHB5, KRT8P41, FRS2, AP000860.2, TOMM22P2, CTD-2503O16.1, HUNK, PIAS1, S100A11, NPM1P25, RP11-292I17.1, CHP1, FUNDC1, STON2, SLC10A7,
MTRNR2L10, SLC17A5, CASP3, SH3KBP1, CCDC6, USP17L10, KLHL7, FTLP14, CA7, IFT20, BCORL1, BRPF3, CXXC5, SFTPA3P, OR5BH1P, CSNK2A2, COX5BP2, DNAH10, TMTC3, AC130360.7, RP11-1070A24.1, PEDS1, PCDH20, AC023283.1, ZNF823,
MTCO3P27, MIR1199, SC5D, ARCN1, ID3, TPM3P8, C11orf24, COPB1, PAK2, RAI2, OR11N1P, RP11-479I16.2, TPM4, SLC5A6, SLC18A3, STK38, GHSR, FTL, AC009237.4, ZNF613, ZNF296, MT1P1, CLLU1-AS1, FAM90A27P, RAC1,
MGST3, KRTAP21-2, SYT1, GPRC5A, AP1G1, WAPL, PPP1R12BP1, CDK2AP1, GFRA3, LAMB1, TSPAN5, RP11-27I1.6, KDELR1, DPRXP7, AC130360.8, CTD-2287O16.3, KDM5B, ABHD17B, RP11-507A3.1, YIPF5, STARD10, EPB41L1, LINC00431, ZYXP1, KRT31,
ZDHHC3, GPER1, IGKV3OR22-2, ANXA4, LAMP1, OR2S1P, CAPNS1, AC007041.2, RHOBTB3, NPM1P13, SEC24A, RP11-762I7.5, SERINC2, CH17-212P11.6, CLDN9, EEF1DP1, SNX25, GATA2, TMEM117, MPC1L, LLNLR-285B5.1, RAMAC, SIX2, PLAGL2, SUCO
